# mitochondrial iron-sulfur cluster assembly complex (GO:0099128)

Organism: Mus musculus
Source: miEAA, GO Annotations indirect mature

microRNAs (6):
mmu-miR-3113-5p, mmu-miR-3064-5p, mmu-miR-3085-3p, mmu-miR-1896, mmu-miR-3087-3p, mmu-miR-3470b
